Caldalkalibacillus mannanilyticus JCM 10596: curated Gene Ontology annotations
Source: UniProt-GOA
Evidence codes: ISS sequence or structural similarity

mannan endo-1,4-beta-mannosidase activity (molecular function, GO:0016985)
- P16699 (Mannan endo-1,4-beta-mannosidase A and B): enables, ISS
